Organism: Macaca mulatta
Source: Gene Ontology annotations
Aspect: molecular function
Evidence codes: IBA biological aspect of ancestor

Genes annotated directly (1):
- TTLL10 (tubulin tyrosine ligase like 10): enables, IBA

GO term: protein-glycine ligase activity, elongating
Catalysis of the posttranslational transfer of one or more glycine residues to a glycine residue covalently attached to the gamma-carboxyl group of a glutamate residue on a target protein, resulting in the elongation of a polyglycine side chain.
Identifier: GO:0070737
Synonyms: protein glycylase activity, elongating
Parent terms: is a protein-glycine ligase activity
